Set: regulation of response to food
Species: Homo sapiens
Database: Harmonizome dataset GO Biological Process Annotations 2015
Description: Any process that modulates the frequency, rate or extent of a response to a food stimulus. (Gene Ontology, GO_0032095)
Link: http://amigo.geneontology.org/amigo/term/GO:0032095
Set type: biological process

Genes (18):
- OPRM1 (opioid receptor mu 1)
- MT3 (metallothionein 3)
- NENF (neudesin neurotrophic factor)
- GHSR (growth hormone secretagogue receptor)
- CCK (cholecystokinin)
- UCN (urocortin)
- BBS4 (Bardet-Biedl syndrome 4)
- NPY (neuropeptide Y)
- MTOR (mechanistic target of rapamycin kinase)
- MKKS (MKKS centrosomal shuttling protein)
- PRKCG (protein kinase C gamma)
- GHRL (ghrelin and obestatin prepropeptide)
- SPX (spexin hormone)
- LEP (leptin)
- CARTPT (CART prepropeptide)
- NPFF (neuropeptide FF-amide peptide precursor)
- BBS2 (Bardet-Biedl syndrome 2)
- PPARA (peroxisome proliferator activated receptor alpha)
